Gene list: 16581771-table1
Species: Homo sapiens
Database: Harmonizome dataset GeneSigDB Published Gene Signatures
Study: PMID:16581771
Link: http://genesigdb.org/genesigdb/signaturedetail.jsp?signatureId=16581771-table1
Set type: PubMedID
Association: gene-PubMedID associations by PubMedID of publication reporting gene signature
Measurement: association by data aggregation

Genes (30):
AHR, ANK3, APLP2, CCN1, CCN2, CCN5, CD44, CD9, CDH17, EDN1, ERBB3, F3, GJA1, INHBA, L1CAM, MME, MMP16, NECTIN3, PDGFC, PTN, ROCK2, SDC2, SLIT2, SORBS1, SOX9,
THBS1, TJP1, TNFAIP6, TSLP, VCAM1
